EGR2 (early growth response 2)
Homo sapiens, ChEA3 tissue library, fibroblast

Content: genes co-expressed with the factor in samples of this tissue

Co-expressed genes (300):
RP11-592P9.3 RP11-665E10.3 RP13-379L11.3 AP005242.1 RP11-667M19.4 GYS2 RP11-108A14.2 RAI2 EGR3 CD69 RBM22P4 PLCL1 RP11-242D8.2 OR4F3 RP11-491H9.4 APOD TACR1 CDH6 LSM3P2 PNRC1 EGR1 F2R BHLHE40 CILP PROC
HTRA3 KERA TSPAN7 AC019070.1 JUNB IRF8 C11orf96 PKNOX2 KRT18P5 SAGE2P CCDC102B NDUFA3P4 EPYC RP11-779O18.2 ISM2 P2RX1 MMP11 RASD1 REPS2 ARG1 TMEM95 LGI2 MMP13 CTSO ZFHX3
RP11-195E2.1 CYP39A1 OTULINL RP11-578F21.4 FAP CD82 MICAL2 RARRES1 KLF10 BMP8B PDIA2 TBC1D3P5 OLFML2B MMP9 RPL31P58 EGR4 PLXDC2 GPR174 UBE2D1 CSRNP1 TMEM200C STUM ATF3 RARRES2 HOXC12
DCSTAMP LEF1 OR6M1 TNFSF18 AREG SRP68P3 AC094019.4 PSAPL1 DMRT3 VCAM1 XIRP1 HEYL TSKU HSPA7 TSPAN11 SERPING1 DNAJB9 HLA-DMB GEM FOSB CYP51A1P1 SERPINF1 PTPRE FMO1 FMOD
AC006445.1 PAG1 GPC6 RP11-192N10.2 RNF144A LL22NC03-123E1.5 TAMALIN TGFB3 NAP1L4P1 C3 ZFP36 FNDC1 C1S SFRP4 LXN DTX1 COL10A1 PTP4A1 CLDN1 TENM4 RPL31P15 LST1 KRTAP10-1 NKX3-2 SYNDIG1
AC010970.2 PDLIM3 HOMER2P2 GAS7 GUCY1A1 IL16 TEDDM2P OR10AE1P KIAA1217 OR2H5P WNT11 KLHL24 NCOA7 AC003989.4 CPXM1 SUSD6 ZFP36L1 ITGA1 KLF3P1 CTHRC1 IL34 TNFSF11 AC233755.1 BHLHE22 OR2I1
COL3A1 C1QTNF6 VCAN RP11-690I21.1 BICD1 AGR2 CTD-2302E22.5 CCDC3 NCF4 RP11-298A10.2 PTGDS SOX4 MMP7 AEBP1 PADI6 CYP7B1 RPL17P44 ZFAND5 PER1 UBD IGHV3-22 BMP8A FILIP1L SLAMF8 MAFB
BHLHE41 TRAJ33 CASP8 AC006449.1 AC006449.2 PROS1 MFAP2 LZTFL1 DPPA2P4 CNN3 HSPA6 EGFL6 FAM50A LINC03124 AP000322.53 CH507-396I9.3 CCL19 NT5C1A ZIC5 TNN COL6A5 C4B_2 AC006946.12 TCEAL9 IGHV1-12
UNC5C APCDD1 PCDH7 GALNT18 PDPN PDZRN4 CXXC4 NUP62CL SOBP SPON1 NFATC2 PLA2G2A KDM6B TYRP1 PRDM1 ADAMTS9 SPARCL1 SELP MXRA5Y AC027682.1 TCEAL7 ENPEP GPR52 NOX4 PDC
RP11-322N21.2 SLC22A3 HNMT SHOX2 RP11-210L7.1 KRTAP21-4P RP11-666A1.4 F5 NR4A1 MLLT11 TNFSF10 IL6ST LGALS9 EGLN3 PALLD GSG1L RNASE6 SLC8A2 ANO1 EID1 SPATA20P1 BTG2 GSC UBE2QL1 MSC
CHST15 CTD-2270N23.1 ASPN TRIB1 RGS1 EDNRA SETBP1 LDLRAD4 LCP2 DLL1 KIAA1755 WWTR1 HLA-DRB4 TEX101 FMO2 SDC2 ITM2B RPL9P16 FNDC3B CX3CL1 MFAP4 RP11-274J7.3 HSD3BP5 STAT3 CCR1
CDR1 GGT5 TRIM47 SH3BGRL ACP5 ANTXR1 TCN1 NXPE1 C18orf32 NRCAM SSX3 C1R PHLDA1 CSF1R POU3F3 FAM174A C14orf132 VSIG4 PDGFRB HLA-DRB5 EEF1GP6 MXD1 OTUD1 C4A RP11-466P24.5
